Organism: Mus musculus
Source: MSigDB 2026.2.Mm, Mammalian Phenotype Ontology

Members (337):
Tenm4, Ace, Pdlim3, Fam120b, Abhd17c, Rab39b, Mmp21, Commd9, Gapvd1, Pitx2, Neurl4, Csnk2a1, Bicra, Terc, Med1, Ankrd17, Slc6a6, Nono, Gnrh1, Vegfa, Pdcd10, 3425401B19Rik, Pofut1, Tmem94, Cisd2,
Calcrl, Vcam1, Map3k7, Tbx20, Elovl5, Irag1, Pgap2, Sox14, Jup, Ate1, Sparc, Htra2, Lmod3, Gja1, Nek8, Naca, Map3k3, Acsl4, Vegfb, Ttn, Hand2os1, Letm1, Htr2b, Lemd2, Xirp2,
Prdm8, Ncstn, Kdm6a, Cntrl, Ncoa6, Kdm2a, Lmna, Hectd3, Dll4, Trappc1, Topors, Mmachc, Foxm1, Gab1, Txnrd2, Tmem225, Gata4, Itgav, Tgfbr3, Agtr1a, Zscan10, Vps13b, Epo, Coq2, Nrg1,
Pabir2, Wnt5a, Cyp51, Klf5, Dpp8, Trh, Fundc1, Scyl1, Dhx57, Rnf14, Il6, Pkp2, Tie1, Actmap, Dync1li1, Gys1, Lats2, Agt, Zswim8, Dytn, Slc8a1, Mideas, Por, Ep300, Ache,
Pikfyve, Tmem70, Psmd9, Prdm16, Pdcd6ip, Fndc3a, Slc6a2, Mks1, Rbpms, G2e3, Mapk7, Eif2b5, Tab1, Dagla, Myl7, Spag7, Hand2, Hrh4, C1qtnf12, Fxr1, Grin2d, Rttn, Acta2, Med24, Shc1,
Bcas3, Jarid2, Kdm1a, Rmrp, Sptbn1, Lhcgr, Kif3a, Myh10, Lig4, Notch1, Mc3r, Snord50a, Dpp9, Aars1, Foxg1, Rpe, Megf8, Hmgxb4, Fgf13, Kif6, Snx27, Vcl, Mycn, Clcn1, Mapk11,
Dnttip1, Mrps12, Bmp10, Th, Aktip, Otx2, Ghrh, Acacb, Fadd, Wdr11, Nkx2-5, Flrt2, Fgf16, Zfp521, Arhgap33, Duoxa2, Nipbl, Iqck, Zfp593, Atp2a2, Exoc3l2, Casz1, Dyrk1a, Tram1, Agtr2,
Fbln1, Postn, Dcaf15, Tsc22d1, Sap130, Ccdc124, Macroh2a2, Pcyox1l, Nf1, Calr, Ramp2, Pbrm1, Zfp768, Zfp36l1, Pard3, Duox2, Camk1d, Bmal1, Jmjd6, Sec24b, Trim10, Ppp3cb, Bbs5, Foxh1, Igfbp2,
Nfx1, Tead1, Tle4, Foxp1, Ubp1, Men1, Ddr2, Lepr, Cacna1i, Gp2, Pparg, Nprl3, Bbx, Mbtd1, Snhg14, Ghr, Acoxl, Tgfb2, Nodal, Clcnkb, Shroom3, Or9g4, Ly6g6d, Clasp1, Eid3,
Rxra, Hspb7, Sinhcaf, Zfpm2, Rbm24, Smyd1, Disp3, Gipc1, Kcnn4, Btaf1, Mospd3, Cacna2d2, Gabrg2, Nucb1, Epor, Naa10, Chst14, Adgrg6, Tmem67, Ppargc1a, Grk2, Plagl1, Dedd, Kctd1, Ppp1r12b,
Rab28, Sgcg, Acvrl1, Ghrhr, Wasf2, Slc9a1, Esr1, Ttc7, Ptprb, Usp12, Mecom, Rcan1, Cfc1, Cdk13, Pole2, Mstn, Ccdc93, Rreb1, Dapl1, Pierce1, Thra, Akap13, Rbpj, Rpl3l, Igf2bp2,
Dnah5, Lep, Cfap20dc, Cyp17a1, Krt26, Ovol2, Tkt, Huwe1, 1700008P02Rik, Egln1, Tsnax, Adm, Opa1, Tdg, Ephb4, Srsf5, Klhl40, Nos1, Ntf3, Ywhae, Zfp236, Kiss1r, Wnk1, Eloa, Hand1,
Rhobtb3, Cand1, Mib1, Acp4, Gata5, Npc1l1, Rbp4, Kras, Gnas, Mef2c, Notch2, Spp1, Itpa, Tlr2, Sc5d, Mical2, Tmem248, Arid1b, Luc7l, Mir145a, Ube3c, Fgfr2, Atp8b1, Crebbp, Il2ra,
Fendrr, Thoc2, Tnnc1, Gh, Nup153, Ppia, Zfp7, Mapk6, Snord50b, Slit2, Wt1, Fgf9

Gene set: MP_SMALL_HEART
reduced size of the heart relative to average
Exact source: MP:0002188
